# DNDI1417165

Organism: Homo sapiens
Source: DGIdb

Targets (5):
- BAZ2B (bromodomain adjacent to zinc finger domain 2B): DTC
- CDK5 (cyclin dependent kinase 5): DTC
- CDK5R1 (cyclin dependent kinase 5 regulatory subunit 1): DTC
- NPC1 (NPC intracellular cholesterol transporter 1): DTC
- SMAD3 (SMAD family member 3): DTC
